MP:0013501 increased fibroblast apoptosis
Mus musculus, Enrichr library MGI Mammalian Phenotype 2017

Set type: genes associated with a phenotype

Genes (26):
- Usp22 (ubiquitin specific peptidase 22)
- Gpx7 (glutathione peroxidase 7)
- Plp2 (proteolipid protein 2)
- Cflar (CASP8 and FADD-like apoptosis regulator)
- Bcl2l11 (BCL2 like 11)
- Sod1 (superoxide dismutase 1, soluble)
- Birc6 (baculoviral IAP repeat-containing 6)
- Lzts1 (leucine zipper, putative tumor suppressor 1)
- Ncoa6 (nuclear receptor coactivator 6)
- Npm1 (nucleophosmin 1)
- Sesn2 (sestrin 2)
- Tnip1 (TNFAIP3 interacting protein 1)
- Raf1 (Raf1 proto-oncogene, serine/threonine kinase)
- Btrc (beta-transducin repeat containing protein)
- Aurkb (aurora kinase B)
- Rb1cc1 (RB1-inducible coiled-coil 1)
- Dkc1 (dyskeratosis congenita 1, dyskerin)
- Rad54l2 (RAD54 like 2 (S. cerevisiae))
- Ikbkg (inhibitor of kappaB kinase gamma)
- Atr (ataxia telangiectasia and Rad3 related)
- Eloa (elongin A)
- Nfe2l2 (nuclear factor, erythroid derived 2, like 2)
- Ing1 (inhibitor of growth family, member 1)
- Gnl3 (guanine nucleotide binding protein nucleolar 3)
- Skp2 (S-phase kinase-associated protein 2)
- Ccdc47 (coiled-coil domain containing 47)
